# severe combined immunodeficiency with sensitivity to ionizing radiation

Organism: Homo sapiens
Source: Rat Genome Database disease ontology annotations
Evidence codes: EXP inferred from experiment; IAGP association of genotype and phenotype; ISS sequence or structural similarity

A severe combined immunodeficiency characterized by being T cell-negative, B cell-negative and natural killer cell-positive with sensitivity to ionizing radiation and that has material basis in mutation in the DCLRE1C gene on chromosome 10p13.

Genes annotated directly (3):
- ARID1B (AT-rich interaction domain 1B): IAGP from ClinVar PMID:25533962; IAGP from ClinVar PMID:25741868
- DCLRE1C (DNA cross-link repair 1C): EXP from CTD; IAGP from ClinVar; IAGP from OMIM; 31 more
- LIG4 (DNA ligase 4): IAGP from ClinVar; IAGP from ClinVar PMID:24033266; IAGP from ClinVar PMID:25741868; 1 more

Identifier: DOID:0090012
Synonyms: artemis deficiency; Athabaskan severe combined immunodeficiency; RS-SCID; SCIDA; SCID, Athabascan type; SCID, Athabaskan type
Parent terms: is a autosomal recessive disease; is a severe combined immunodeficiency
